# decreased size of the retinal outer nuclear layer

Organism: Xenopus laevis
Source: Xenbase phenotype annotations

An abnormal reduction in the size of the retinal outer nuclear layer.

Genes whose perturbation gives this phenotype (2):
- pax6.S (paired box 6 S homeolog): CRISPR PMID:31872467
- pax6.L (paired box 6 L homeolog): CRISPR PMID:31872467

Identifier: XPO:0129038
Synonyms: abnormally small retinal outer nuclear layer
